Phenotype: haploinsufficient (part 7 of 12)
Species: Saccharomyces cerevisiae S288C
Database: Saccharomyces Genome Database phenotype annotations
Description: The heterozygous diploid displays a decreased growth rate relative to a diploid that is homozygous wild type at that locus.
Identifier: APO:0000152
Parent terms: is a fitness
Child terms with annotated genes: haploinsufficient (NVP-BHS345) (21)
Aspect: observable

Genes whose perturbation gives this phenotype, continued:
- NVJ3: null, heterozygous diploid, competitive growth, turbidostat growth in FPM medium, Relative growth score: -0.0033 PMID:22244311
- ESA1 (NuA4 histone acetyltransferase complex catalytic subunit ESA1): null, heterozygous diploid, competitive growth, turbidostat growth in FPM medium, Relative growth score: -0.0031 PMID:22244311
- BRO1: null, heterozygous diploid, competitive growth, turbidostat growth in FPM medium, Relative growth score: -0.0031 PMID:22244311
- RUD3: null, heterozygous diploid, competitive growth, turbidostat growth in FPM medium, Relative growth score: -0.0055 PMID:22244311
- CCT5: null, heterozygous diploid, competitive growth PMID:15716499; null, heterozygous diploid, competitive growth, turbidostat growth in FPM medium, Relative growth score: -0.0072 PMID:22244311; null, heterozygous diploid, systematic mutation set PMID:29768403
- RPB3: null, heterozygous diploid, competitive growth PMID:15716499; null, heterozygous diploid, competitive growth, turbidostat growth in FPM medium, Relative growth score: -0.0401 PMID:22244311; null, heterozygous diploid, systematic mutation set PMID:29768403
- COA4: null, heterozygous diploid, competitive growth, turbidostat growth in FPM medium, Relative growth score: -0.004 PMID:22244311
- RPS20: null, heterozygous diploid, competitive growth PMID:15716499; null, heterozygous diploid, competitive growth, turbidostat growth in FPM medium, Relative growth score: -0.0236 PMID:22244311; null, heterozygous diploid, systematic mutation set PMID:29768403
- RAD26: null, heterozygous diploid, competitive growth, turbidostat growth in FPM medium, Relative growth score: -0.004 PMID:22244311
- SHM1: null, heterozygous diploid, competitive growth, turbidostat growth in FPM medium, Relative growth score: -0.0025 PMID:22244311
- AFT2: null, heterozygous diploid, competitive growth PMID:15716499; null, heterozygous diploid, competitive growth, turbidostat growth in FPM medium, Relative growth score: -0.0122 PMID:22244311
- LEA1: null, heterozygous diploid, competitive growth, turbidostat growth in FPM medium, Relative growth score: -0.0049 PMID:22244311
- SEC62: null, heterozygous diploid, competitive growth, conditions that mimic Phase I of a batch fermentation (equiv PMID:24040173; null, heterozygous diploid, systematic mutation set PMID:29768403
- RTP1: null, heterozygous diploid, systematic mutation set PMID:29768403
- RFC4: null, heterozygous diploid, competitive growth, turbidostat growth in FPM medium, Relative growth score: -0.0051 PMID:22244311
- APC5: null, heterozygous diploid, competitive growth, turbidostat growth in FPM medium, Relative growth score: -0.0048 PMID:22244311
- SEM1 (proteasome regulatory particle lid subunit SEM1): null, heterozygous diploid, competitive growth, turbidostat growth in FPM medium, Relative growth score: -0.004 PMID:22244311
- GPR1: null, heterozygous diploid, competitive growth, turbidostat growth in FPM medium, Relative growth score: -0.0036 PMID:22244311
- TFG2: null, heterozygous diploid, competitive growth, turbidostat growth in FPM medium, Relative growth score: -0.0057 PMID:22244311; null, heterozygous diploid, systematic mutation set PMID:29768403
- MAL11 (alpha-glucoside permease): null, heterozygous diploid, competitive growth, turbidostat growth in FPM medium, Relative growth score: -0.0215 PMID:22244311
- SNF7: null, heterozygous diploid, competitive growth, turbidostat growth in FPM medium, Relative growth score: -0.0069 PMID:22244311
- STB2: null, heterozygous diploid, competitive growth, turbidostat growth in FPM medium, Relative growth score: -0.0235 PMID:22244311
- NAM9: null, heterozygous diploid, systematic mutation set PMID:29768403
- BUD16: null, heterozygous diploid, competitive growth, conditions that mimic Phase II of a batch fermentation (equi PMID:24040173
- RGD1: null, heterozygous diploid, competitive growth, turbidostat growth in FPM medium, Relative growth score: -0.0024 PMID:22244311
- ABM1: null, heterozygous diploid, competitive growth, turbidostat growth in FPM medium, Relative growth score: -0.0039 PMID:22244311
- DBP9: null, heterozygous diploid, competitive growth, turbidostat growth in FPM medium, Relative growth score: -0.0046 PMID:22244311; null, heterozygous diploid, systematic mutation set PMID:29768403
- TSA2: null, heterozygous diploid, competitive growth, turbidostat growth in FPM medium, Relative growth score: -0.0045 PMID:22244311
- CMD1: null, heterozygous diploid, competitive growth, turbidostat growth in FPM medium, Relative growth score: -0.0114 PMID:22244311; null, heterozygous diploid, systematic mutation set PMID:29768403
- COQ11: null, heterozygous diploid, competitive growth, turbidostat growth in FPM medium, Relative growth score: -0.005 PMID:22244311
- DPB11: null, heterozygous diploid, competitive growth, turbidostat growth in FPM medium, Relative growth score: -0.0023 PMID:22244311; null, heterozygous diploid, systematic mutation set PMID:29768403
- PHB1: null, heterozygous diploid, competitive growth, conditions that mimic Phase I of a batch fermentation (equiv PMID:24040173
- CDC45: null, heterozygous diploid, systematic mutation set PMID:29768403
- SCW10: null, heterozygous diploid, competitive growth, turbidostat growth in FPM medium, Relative growth score: -0.0074 PMID:22244311
- PUF6: null, heterozygous diploid, competitive growth, turbidostat growth in FPM medium, Relative growth score: -0.0094 PMID:22244311
- YOR238W: null, heterozygous diploid, competitive growth, turbidostat growth in FPM medium, Relative growth score: -0.0063 PMID:22244311
- PCF11: null, heterozygous diploid, competitive growth, turbidostat growth in FPM medium, Relative growth score: -0.0056 PMID:22244311
- GUP1: null, heterozygous diploid, competitive growth, turbidostat growth in FPM medium, Relative growth score: -0.0037 PMID:22244311
- RRP17: null, heterozygous diploid, competitive growth, turbidostat growth in FPM medium, Relative growth score: -0.0044 PMID:22244311
- ALG7: null, heterozygous diploid, systematic mutation set PMID:29768403
- ARO5: null, heterozygous diploid, competitive growth, turbidostat growth in FPM medium, Relative growth score: -0.0034 PMID:22244311
- TLG2: null, heterozygous diploid, competitive growth, turbidostat growth in FPM medium, Relative growth score: -0.0048 PMID:22244311
- YDC1: null, heterozygous diploid, competitive growth, turbidostat growth in FPM medium, Relative growth score: -0.0039 PMID:22244311
- IFM1: null, heterozygous diploid, competitive growth, turbidostat growth in FPM medium, Relative growth score: -0.0055 PMID:22244311
- STN1: null, heterozygous diploid, systematic mutation set PMID:29768403
- SDS22: null, heterozygous diploid, systematic mutation set PMID:29768403
- TDA8: null, heterozygous diploid, competitive growth, turbidostat growth in FPM medium, Relative growth score: -0.0029 PMID:22244311
- NNR1: null, heterozygous diploid, competitive growth, turbidostat growth in FPM medium, Relative growth score: -0.0039 PMID:22244311
- ROT1: null, heterozygous diploid, competitive growth, turbidostat growth in FPM medium, Relative growth score: -0.003 PMID:22244311; null, heterozygous diploid, systematic mutation set PMID:29768403
- NUP42: null, heterozygous diploid, competitive growth, turbidostat growth in FPM medium, Relative growth score: -0.0032 PMID:22244311
- CHL4: null, heterozygous diploid, competitive growth, turbidostat growth in FPM medium, Relative growth score: -0.0096 PMID:22244311
- YNR068C: null, heterozygous diploid, competitive growth, turbidostat growth in FPM medium, Relative growth score: -0.0038 PMID:22244311
- CIN2: null, heterozygous diploid, competitive growth, conditions that mimic Phase II of a batch fermentation (equi PMID:24040173
- TRX3: null, heterozygous diploid, competitive growth, turbidostat growth in FPM medium, Relative growth score: -0.0037 PMID:22244311
- ORC1 (origin recognition complex subunit 1): null, heterozygous diploid, competitive growth, conditions that mimic Phase II of a batch fermentation (equi PMID:24040173
- YGL149W: null, heterozygous diploid, competitive growth, turbidostat growth in FPM medium, Relative growth score: -0.0053 PMID:22244311
- NTR2: null, heterozygous diploid, competitive growth, turbidostat growth in FPM medium, Relative growth score: -0.0064 PMID:22244311
- RPL18A: null, heterozygous diploid, competitive growth PMID:15716499; null, heterozygous diploid, competitive growth, turbidostat growth in FPM medium, Relative growth score: -0.0368 PMID:22244311; null, heterozygous diploid, systematic mutation set PMID:29768403
- YDL041W: null, heterozygous diploid, competitive growth, turbidostat growth in FPM medium, Relative growth score: -0.0057 PMID:22244311
- PZF1: null, heterozygous diploid, systematic mutation set PMID:29768403
- PRP28: null, heterozygous diploid, systematic mutation set PMID:29768403
- NOP56: null, heterozygous diploid, competitive growth PMID:15716499; null, heterozygous diploid, competitive growth, turbidostat growth in FPM medium, Relative growth score: -0.0054 PMID:22244311
- SPG5: null, heterozygous diploid, competitive growth, turbidostat growth in FPM medium, Relative growth score: -0.0031 PMID:22244311; null, heterozygous diploid, competitive growth, conditions that mimic Phase II of a batch fermentation (equi PMID:24040173
- SIL1: null, heterozygous diploid, competitive growth, turbidostat growth in FPM medium, Relative growth score: -0.0019 PMID:22244311
- YPR142C: null, heterozygous diploid, systematic mutation set PMID:29768403
- NOP14: null, heterozygous diploid, systematic mutation set PMID:29768403
- PUT7: null, heterozygous diploid, competitive growth, turbidostat growth in FPM medium, Relative growth score: -0.0093 PMID:22244311
- UBP15: null, heterozygous diploid, competitive growth, turbidostat growth in FPM medium, Relative growth score: -0.0038 PMID:22244311
- PDC2 (Pdc2p): null, heterozygous diploid, systematic mutation set PMID:29768403
- LDB19: null, heterozygous diploid, competitive growth, turbidostat growth in FPM medium, Relative growth score: -0.0046 PMID:22244311
- YMC1: null, heterozygous diploid, competitive growth, turbidostat growth in FPM medium, Relative growth score: -0.0054 PMID:22244311
- YBL044W: null, heterozygous diploid, competitive growth, turbidostat growth in FPM medium, Relative growth score: -0.0115 PMID:22244311
- RRP5: null, heterozygous diploid, systematic mutation set PMID:29768403
- MUM3: null, heterozygous diploid, competitive growth, conditions that mimic Phase II of a batch fermentation (equi PMID:24040173
- SSZ1: null, heterozygous diploid, competitive growth, turbidostat growth in FPM medium, Relative growth score: -0.003 PMID:22244311
- SED5 (t-SNARE syntaxin): null, heterozygous diploid, competitive growth, turbidostat growth in FPM medium, Relative growth score: -0.0037 PMID:22244311; null, heterozygous diploid, systematic mutation set PMID:29768403
- HMO1: null, heterozygous diploid, competitive growth, turbidostat growth in FPM medium, Relative growth score: -0.004 PMID:22244311
- FLO8: null, heterozygous diploid, competitive growth, turbidostat growth in FPM medium, Relative growth score: -0.053 PMID:22244311
- YOR218C: null, heterozygous diploid, systematic mutation set PMID:29768403
- SUI2: null, heterozygous diploid, competitive growth PMID:15716499; null, heterozygous diploid, competitive growth, turbidostat growth in FPM medium, Relative growth score: -0.0149 PMID:22244311; null, heterozygous diploid, systematic mutation set PMID:29768403
- RPB9: null, heterozygous diploid, competitive growth, turbidostat growth in FPM medium, Relative growth score: -0.0426 PMID:22244311
- RPS22A: null, heterozygous diploid, competitive growth, turbidostat growth in FPM medium, Relative growth score: -0.0049 PMID:22244311
- YLR416C: null, heterozygous diploid, competitive growth, turbidostat growth in FPM medium, Relative growth score: -0.0064 PMID:22244311
- ADE1: null, heterozygous diploid, competitive growth, turbidostat growth in FPM medium, Relative growth score: -0.0072 PMID:22244311
- MCH2: null, heterozygous diploid, competitive growth, conditions that mimic Phase II of a batch fermentation (equi PMID:24040173
- RPS21A: null, heterozygous diploid, competitive growth, turbidostat growth in FPM medium, Relative growth score: -0.0058 PMID:22244311
- DML1 (Dml1p): null, heterozygous diploid, competitive growth, conditions that mimic Phase II of a batch fermentation (equi PMID:24040173; null, heterozygous diploid, systematic mutation set PMID:29768403
- RRN6: null, heterozygous diploid, systematic mutation set PMID:24374339; null, heterozygous diploid, systematic mutation set PMID:29768403
- YOR268C: null, heterozygous diploid, competitive growth, turbidostat growth in FPM medium, Relative growth score: -0.0053 PMID:22244311
- CLA4: null, heterozygous diploid, competitive growth, turbidostat growth in FPM medium, Relative growth score: -0.005 PMID:22244311
- TOM71: null, heterozygous diploid, competitive growth, turbidostat growth in FPM medium, Relative growth score: -0.0022 PMID:22244311
- YGR291C: null, heterozygous diploid, competitive growth, turbidostat growth in FPM medium, Relative growth score: -0.0028 PMID:22244311
- YCL001W-A: null, heterozygous diploid, competitive growth, turbidostat growth in FPM medium, Relative growth score: -0.0162 PMID:22244311
- AVT7: null, heterozygous diploid, competitive growth, turbidostat growth in FPM medium, Relative growth score: -0.004 PMID:22244311
- SRO9: null, heterozygous diploid, competitive growth PMID:15716499; null, heterozygous diploid, competitive growth, turbidostat growth in FPM medium, Relative growth score: -0.0097 PMID:22244311
- YPR195C: null, heterozygous diploid, competitive growth, turbidostat growth in FPM medium, Relative growth score: -0.0033 PMID:22244311
- MRPL24: null, heterozygous diploid, competitive growth, turbidostat growth in FPM medium, Relative growth score: -0.0055 PMID:22244311
- GEM1 (ERMES complex Ca(2+)-binding regulatory GTPase GEM1): null, heterozygous diploid, competitive growth, conditions that mimic Phase II of a batch fermentation (equi PMID:24040173
- DID2: null, heterozygous diploid, competitive growth, turbidostat growth in FPM medium, Relative growth score: -0.0037 PMID:22244311
- FPR3: null, heterozygous diploid, competitive growth, conditions that mimic Phase I of a batch fermentation (equiv PMID:24040173
- YNR071C: null, heterozygous diploid, competitive growth, turbidostat growth in FPM medium, Relative growth score: -0.0048 PMID:22244311
- RAP1: null, heterozygous diploid, competitive growth PMID:15716499; null, heterozygous diploid, systematic mutation set PMID:29768403
- VPS8: null, heterozygous diploid, competitive growth, turbidostat growth in FPM medium, Relative growth score: -0.011 PMID:22244311
- VBA5: null, heterozygous diploid, competitive growth, turbidostat growth in FPM medium, Relative growth score: -0.0061 PMID:22244311
- VHC1 (Vhc1p): null, heterozygous diploid, competitive growth, turbidostat growth in FPM medium, Relative growth score: -0.0066 PMID:22244311
- PMD1: null, heterozygous diploid, competitive growth, conditions that mimic Phase I of a batch fermentation (equiv PMID:24040173
- LOA1 (lysophosphatidic acid acyltransferase LOA1): null, heterozygous diploid, competitive growth, turbidostat growth in FPM medium, Relative growth score: -0.0086 PMID:22244311
- RPS4A: null, heterozygous diploid, competitive growth PMID:15716499; null, heterozygous diploid, competitive growth, turbidostat growth in FPM medium, Relative growth score: -0.0095 PMID:22244311
- PPN1 (endopolyphosphatase): null, heterozygous diploid, competitive growth, turbidostat growth in FPM medium, Relative growth score: -0.0041 PMID:22244311
- YOR050C: null, heterozygous diploid, competitive growth, turbidostat growth in FPM medium, Relative growth score: -0.0034 PMID:22244311
- IMD3: null, heterozygous diploid, competitive growth, turbidostat growth in FPM medium, Relative growth score: -0.0058 PMID:22244311
- MPS1: null, heterozygous diploid, systematic mutation set PMID:29768403
- ALG12: null, heterozygous diploid, competitive growth, turbidostat growth in FPM medium, Relative growth score: -0.0144 PMID:22244311
- HTC1: null, heterozygous diploid, competitive growth, turbidostat growth in FPM medium, Relative growth score: -0.0055 PMID:22244311
- RPG1: null, heterozygous diploid, systematic mutation set PMID:29768403
- IRC7: null, heterozygous diploid, competitive growth, turbidostat growth in FPM medium, Relative growth score: -0.0235 PMID:22244311
- ARP3: null, heterozygous diploid, competitive growth, turbidostat growth in FPM medium, Relative growth score: -0.0025 PMID:22244311; null, heterozygous diploid, systematic mutation set PMID:24374339; null, heterozygous diploid, systematic mutation set PMID:29768403
- USA1: null, heterozygous diploid, competitive growth, turbidostat growth in FPM medium, Relative growth score: -0.0068 PMID:22244311
- CRH1: null, heterozygous diploid, competitive growth, turbidostat growth in FPM medium, Relative growth score: -0.0058 PMID:22244311
- RPL24B: null, heterozygous diploid, competitive growth PMID:15716499; null, heterozygous diploid, competitive growth, turbidostat growth in FPM medium, Relative growth score: -0.0112 PMID:22244311
- SPT15 (TATA-binding protein): null, heterozygous diploid, competitive growth, turbidostat growth in FPM medium, Relative growth score: -0.0066 PMID:22244311; null, heterozygous diploid, systematic mutation set PMID:29768403
- YOR102W: null, heterozygous diploid, competitive growth, turbidostat growth in FPM medium, Relative growth score: -0.004 PMID:22244311; null, heterozygous diploid, systematic mutation set PMID:29768403
- SGN1: null, heterozygous diploid, competitive growth, turbidostat growth in FPM medium, Relative growth score: -0.005 PMID:22244311
- ROM2: null, heterozygous diploid, competitive growth, turbidostat growth in FPM medium, Relative growth score: -0.005 PMID:22244311
- PYP1: null, heterozygous diploid, competitive growth, turbidostat growth in FPM medium, Relative growth score: -0.0069 PMID:22244311
- YJL169W: null, heterozygous diploid, competitive growth, turbidostat growth in FPM medium, Relative growth score: -0.0041 PMID:22244311
- TGL1: null, heterozygous diploid, competitive growth, turbidostat growth in FPM medium, Relative growth score: -0.0045 PMID:22244311
- SSP2: null, heterozygous diploid, competitive growth, turbidostat growth in FPM medium, Relative growth score: -0.0029 PMID:22244311
- ATP20 (F1F0 ATP synthase subunit g): null, heterozygous diploid, competitive growth, turbidostat growth in FPM medium, Relative growth score: -0.0051 PMID:22244311
- ARL3: null, heterozygous diploid, competitive growth, turbidostat growth in FPM medium, Relative growth score: -0.0068 PMID:22244311
- RIB3: null, heterozygous diploid, competitive growth, turbidostat growth in FPM medium, Relative growth score: -0.0056 PMID:22244311
- RRM3 (DNA helicase): null, heterozygous diploid, competitive growth, conditions that mimic Phase II of a batch fermentation (equi PMID:24040173
- RPC37 (DNA-directed RNA polymerase III subunit C37): null, heterozygous diploid, competitive growth, turbidostat growth in FPM medium, Relative growth score: -0.0054 PMID:22244311
- CAF130: null, heterozygous diploid, competitive growth, turbidostat growth in FPM medium, Relative growth score: -0.0059 PMID:22244311
- TFB4: null, heterozygous diploid, competitive growth, turbidostat growth in FPM medium, Relative growth score: -0.0038 PMID:22244311; null, heterozygous diploid, systematic mutation set PMID:29768403
- YER137C: null, heterozygous diploid, competitive growth, turbidostat growth in FPM medium, Relative growth score: -0.0039 PMID:22244311
- ICS2: null, heterozygous diploid, competitive growth, turbidostat growth in FPM medium, Relative growth score: -0.0041 PMID:22244311
- BUB1: null, heterozygous diploid, competitive growth, turbidostat growth in FPM medium, Relative growth score: -0.0154 PMID:22244311
- HSH49: null, heterozygous diploid, competitive growth, turbidostat growth in FPM medium, Relative growth score: -0.003 PMID:22244311; null, heterozygous diploid, systematic mutation set PMID:29768403
- PHO80: null, heterozygous diploid, competitive growth, turbidostat growth in FPM medium, Relative growth score: -0.0051 PMID:22244311
- ECM18: null, heterozygous diploid, competitive growth, turbidostat growth in FPM medium, Relative growth score: -0.0048 PMID:22244311
- BSD2 (Bsd2p): null, heterozygous diploid, competitive growth, turbidostat growth in FPM medium, Relative growth score: -0.0083 PMID:22244311
- HSV2: null, heterozygous diploid, competitive growth, turbidostat growth in FPM medium, Relative growth score: -0.0301 PMID:22244311
- RPL40B: null, heterozygous diploid, competitive growth PMID:15716499; null, heterozygous diploid, competitive growth, turbidostat growth in FPM medium, Relative growth score: -0.0157 PMID:22244311
- PCL8: null, heterozygous diploid, competitive growth, turbidostat growth in FPM medium, Relative growth score: -0.003 PMID:22244311
- FMP10: null, heterozygous diploid, competitive growth, turbidostat growth in FPM medium, Relative growth score: -0.0026 PMID:22244311
- XRN1: null, heterozygous diploid, competitive growth, turbidostat growth in FPM medium, Relative growth score: -0.0044 PMID:22244311
- MTF1 (RNA polymerase specificity factor): null, heterozygous diploid, competitive growth, turbidostat growth in FPM medium, Relative growth score: -0.0026 PMID:22244311
- INP51 (phosphoinositide 5-phosphatase INP51): null, heterozygous diploid, competitive growth, conditions that mimic Phase I of a batch fermentation (equiv PMID:24040173
- YCK3: null, heterozygous diploid, competitive growth, turbidostat growth in FPM medium, Relative growth score: -0.0043 PMID:22244311
- SIN4: null, heterozygous diploid, competitive growth, turbidostat growth in FPM medium, Relative growth score: -0.0169 PMID:22244311
- VRP1 (Vrp1p): null, heterozygous diploid, competitive growth, turbidostat growth in FPM medium, Relative growth score: -0.0027 PMID:22244311
- MST27: null, heterozygous diploid, competitive growth, conditions that mimic Phase I of a batch fermentation (equiv PMID:24040173
- SWP1: null, heterozygous diploid, competitive growth, turbidostat growth in FPM medium, Relative growth score: -0.0044 PMID:22244311; null, heterozygous diploid, systematic mutation set PMID:29768403
- NUR1: null, heterozygous diploid, competitive growth, turbidostat growth in FPM medium, Relative growth score: -0.0063 PMID:22244311
- NRP1: null, heterozygous diploid, competitive growth, turbidostat growth in FPM medium, Relative growth score: -0.0042 PMID:22244311
- YOR225W: null, heterozygous diploid, competitive growth, conditions that mimic Phase I of a batch fermentation (equiv PMID:24040173
- YHR086W-A (uncharacterized protein): null, heterozygous diploid, competitive growth, conditions that mimic Phase I of a batch fermentation (equiv PMID:24040173; null, heterozygous diploid, competitive growth, conditions that mimic Phase II of a batch fermentation (equi PMID:24040173
- UTR1: null, heterozygous diploid, competitive growth, turbidostat growth in FPM medium, Relative growth score: -0.0055 PMID:22244311
- SLM1: null, heterozygous diploid, competitive growth, turbidostat growth in FPM medium, Relative growth score: -0.0049 PMID:22244311
- TDA1: null, heterozygous diploid, competitive growth, conditions that mimic Phase I of a batch fermentation (equiv PMID:24040173
- PGI1 (glucose-6-phosphate isomerase): null, heterozygous diploid, systematic mutation set PMID:29768403
- SEC53: null, heterozygous diploid, systematic mutation set PMID:29768403
- RPN6: null, heterozygous diploid, competitive growth, turbidostat growth in FPM medium, Relative growth score: -0.0085 PMID:22244311; null, heterozygous diploid, systematic mutation set PMID:29768403
- TOM20: null, heterozygous diploid, systematic mutation set PMID:29768403
- DIS3: null, heterozygous diploid, competitive growth PMID:15716499; null, heterozygous diploid, competitive growth, conditions that mimic Phase I of a batch fermentation (equiv PMID:24040173
- DAL4: null, heterozygous diploid, competitive growth, turbidostat growth in FPM medium, Relative growth score: -0.0033 PMID:22244311
- STO1: null, heterozygous diploid, competitive growth, turbidostat growth in FPM medium, Relative growth score: -0.0031 PMID:22244311
- CLN2: null, heterozygous diploid, competitive growth, turbidostat growth in FPM medium, Relative growth score: -0.0042 PMID:22244311
- SMP3: null, heterozygous diploid, systematic mutation set PMID:29768403
- TRS65: null, heterozygous diploid, competitive growth, conditions that mimic Phase II of a batch fermentation (equi PMID:24040173
- RPS17A: null, heterozygous diploid, competitive growth PMID:15716499; null, heterozygous diploid, competitive growth, turbidostat growth in FPM medium, Relative growth score: -0.0173 PMID:22244311
- YJL211C: null, heterozygous diploid, competitive growth, turbidostat growth in FPM medium, Relative growth score: -0.0029 PMID:22244311
- CSE2: null, heterozygous diploid, competitive growth, turbidostat growth in FPM medium, Relative growth score: -0.0083 PMID:22244311
- RPS19B: null, heterozygous diploid, competitive growth, turbidostat growth in FPM medium, Relative growth score: -0.0211 PMID:22244311
- CBP2: null, heterozygous diploid, competitive growth, conditions that mimic Phase II of a batch fermentation (equi PMID:24040173
- ADH6: null, heterozygous diploid, competitive growth, turbidostat growth in FPM medium, Relative growth score: -0.0032 PMID:22244311
- YMR085W: null, heterozygous diploid, competitive growth, turbidostat growth in FPM medium, Relative growth score: -0.0033 PMID:22244311
- RAT1: null, heterozygous diploid, systematic mutation set PMID:29768403
- NHP6A: null, heterozygous diploid, competitive growth, turbidostat growth in FPM medium, Relative growth score: -0.0066 PMID:22244311
- RPS26B: null, heterozygous diploid, competitive growth, turbidostat growth in FPM medium, Relative growth score: -0.0081 PMID:22244311
- CCT6: null, heterozygous diploid, competitive growth PMID:15716499; null, heterozygous diploid, systematic mutation set PMID:29768403
- GAG1: null, heterozygous diploid, competitive growth, turbidostat growth in FPM medium, Relative growth score: -0.0035 PMID:22244311
- CYC8: null, heterozygous diploid, competitive growth, turbidostat growth in FPM medium, Relative growth score: -0.0057 PMID:22244311
- INP1: null, heterozygous diploid, competitive growth, turbidostat growth in FPM medium, Relative growth score: -0.0032 PMID:22244311
- PET494: null, heterozygous diploid, competitive growth, turbidostat growth in FPM medium, Relative growth score: -0.0047 PMID:22244311
- NMD3: null, heterozygous diploid, competitive growth PMID:15716499; null, heterozygous diploid, systematic mutation set PMID:29768403
- RPL43A: null, heterozygous diploid, competitive growth PMID:15716499; null, heterozygous diploid, competitive growth, turbidostat growth in FPM medium, Relative growth score: -0.0171 PMID:22244311
- ELO2: null, heterozygous diploid, competitive growth, turbidostat growth in FPM medium, Relative growth score: -0.0051 PMID:22244311
- YDL086W: null, heterozygous diploid, competitive growth, turbidostat growth in FPM medium, Relative growth score: -0.0025 PMID:22244311
- PCH2: null, heterozygous diploid, competitive growth, turbidostat growth in FPM medium, Relative growth score: -0.0032 PMID:22244311
- DJP1: null, heterozygous diploid, competitive growth, turbidostat growth in FPM medium, Relative growth score: -0.0028 PMID:22244311
- MEF2 (mitochondrial elongation factor MEF2): null, heterozygous diploid, competitive growth PMID:15716499; null, heterozygous diploid, competitive growth, turbidostat growth in FPM medium, Relative growth score: -0.0271 PMID:22244311
- MRX18: null, heterozygous diploid, competitive growth, turbidostat growth in FPM medium, Relative growth score: -0.0036 PMID:22244311
- YLL053C: null, heterozygous diploid, competitive growth, turbidostat growth in FPM medium, Relative growth score: -0.0031 PMID:22244311
- BEM4: null, heterozygous diploid, competitive growth, turbidostat growth in FPM medium, Relative growth score: -0.0052 PMID:22244311
- YAF9: null, heterozygous diploid, competitive growth, turbidostat growth in FPM medium, Relative growth score: -0.0056 PMID:22244311
- TVP23: null, heterozygous diploid, competitive growth, turbidostat growth in FPM medium, Relative growth score: -0.0049 PMID:22244311
- SRO7: null, heterozygous diploid, competitive growth, turbidostat growth in FPM medium, Relative growth score: -0.0059 PMID:22244311
- KRE33: null, heterozygous diploid, systematic mutation set PMID:29768403
- FRE2: null, heterozygous diploid, competitive growth, turbidostat growth in FPM medium, Relative growth score: -0.0045 PMID:22244311
- GCN3: null, heterozygous diploid, competitive growth, turbidostat growth in FPM medium, Relative growth score: -0.0037 PMID:22244311
- SND1: null, heterozygous diploid, competitive growth, turbidostat growth in FPM medium, Relative growth score: -0.0071 PMID:22244311
- ISC1: null, heterozygous diploid, competitive growth, turbidostat growth in FPM medium, Relative growth score: -0.0055 PMID:22244311
- SUP45 (translation termination factor eRF1): null, heterozygous diploid, competitive growth, turbidostat growth in FPM medium, Relative growth score: -0.0029 PMID:22244311; null, heterozygous diploid, systematic mutation set PMID:29768403
